Organism: Homo sapiens
Source: ChEA3 tissue library, hematopoietic
Content: genes co-expressed with the factor in samples of this tissue

Co-expressed genes (300):
RP11-159H10.4, TRPC5OS, OR13F1, GTF2IP9, AC079325.5, ZNF680P1, RP1-37M3.8, NPM1P49, ENDOG, TMUB1, MAGEA9B, FBXO5, YDJC, REEP6, RP13-77O11.8, SSX15P, COLGALT2, PKP3, RAC3, MAGEA12, GAGE2A, CTC-360G5.8, KISS1R, PYCR1, MAGEA2B,
XXBAC-BPGBPG24O18.1, OPLAH, MAGEA6, AKIRIN1P1, RHOXF2, LONP1, FGF21, MAGEA2, FOXL2, HAPLN2, NOTUM, SEPTIN5, HMGA1P1, RP11-301G23.1, CBS, SDHC, CD164L2, ITPKA, HMGA1, DUSP13B, VARS1, KLK13, GBX2, GAGE2E, GAGE12F,
GAGE12G, SYNGR3, HOXA10-HOXA9, AL049829.1, PRAME, SOHLH1, SDF2L1, KRABD3, HOXB9, SLC25A1, FLNC, ALDH1A2, ASNS, SLC4A2, MTND5P26, CHAC1, RP11-805F19.4, MAGEA3, RPS15AP24, ECI1, OR13C5, HEPH, ATP6V0A1, RP11-673D15.9, GAL,
SNCG, MSH5, RFPL4B, TMEM54, JRKL, MAGEC1, GAGE12C, GAGE12D, SKP1P1, RANBP1, CSAG1, NMU, CDC45, LINGO1, CTXN1, GRIN2D, FDXR, UBE2S, ERICH2, PPM1G, RP11-622O11.5, GJD3, SESN2, BCL2L12, ZNF502,
ANXA2R, RPSAP69, DDIT4, ICAM5, ROR2, AC012512.1, AARS1, CELSR2, CCDC116, HJV, TMEM247, MAGEB1, KRT18P22, CTAG2, HELQ, ARHGAP39, VCX3B, VCX3A, SLC22A17, FOXD3, CYP2F2P, HDGFL1, CSAG3, RP3-391O22.3, MAGEB2,
ABCB10P4, HBE1, TRIB3, LDB2, CDT1, MDK, CTD-2134P3.2, NCOR1P2, MDH2, CBARP, CIMAP1D, CCNO, OR2AT4, CICP23, LTBP4, KRT12, RP11-215A19.2, ARMC1, SCRT1, VCX, GAGE1, TNNI3, PAGE1, DVL1, UQCRH,
RP11-104C4.4, KCNH2, ATG9B, LMTK3, CSPG5, POFUT3, ATF5, GIPC2, SPATC1L, B4GALNT4, PCYT2, SPRR2D, YIF1B, MTNR1A, CCDC106, MAGEA1, DGCR2, RP6-186E3.1, OR8G3, RP11-357K9.2, GDF15, AC004556.1, HIC2, CPED1, GPC5,
ETV4, CYC1, ASNSP1, RP11-402P6.12, GOLGA2P7, MYRF, SLC1A5, ARHGEF25, TRAP1, CREBL2, CT55, PDAP1, FSCN1, RP11-249L21.2, NOC2L, RP3-399J4.4, MAPK15, TNNT1, ASPNAT, PAGE5, VENTXP3, SLC39A7, ARVCF, ABCB10P3, SNTA1,
ABCA3, NAA11, SLC25A24P2, LRRC61, MPHOSPH10, AP1S1, SIX5, PCSK9, SERPINC1, RP11-536P16.5, MAGEB16, CPZ, PFDN6, SLC29A2, MYBPHL, USP20, IQSEC2, GAGE12J, SARS1, PACSIN3, JAG2, AC005255.3, RP11-152F13.10, HYOU1, OR51B4,
PHF19, RPL34P21, SPDYC, UBE2SP2, AMH, DLX1, FZD9, SSX1, C19orf81, CDC42EP1, ATAD3A, POLR2CP1, RCOR2, LSR, MVD, UBE2M, ISYNA1, DYNC2I2, KRT19P1, LINC01556, GDF2, FGFR3, HIRA, RECQL4, TTLL12,
COMTD1, LSM4, TUBA3C, RP11-586K12.13, CPLANE2, SEPTIN8, PKMYT1, PASD1, CT47A1, ATP5MF, UBL4A, KLK1, IGF2BP1, SP6, B4GALNT1, AC234582.2, KRT8, RP11-419C19.1, KIF2C, ADAMTS14, PES1P1, MED15, HK1, RP11-454P7.3, FMR1NB,
FADS1, PYCR2, RP11-408A13.2, MEIOB, SLC39A3, PSMD3, PHGDH, BCAN, ELK1, CDC34, MARS1, RP11-259P6.3, RPS3P6, SWI5, TNFRSF8, AC008694.3, SNAI1P1, MLST8, PPFIA3, RP11-555K2.2, UBAC1, GS1-124K5.2, ZNF205, DHCR7, ART5

Transcription factor: FOXA3 (forkhead box A3)
